glycine catabolic process
Candida albicans SC5314, Gene Ontology annotations

The chemical reactions and pathways resulting in the breakdown of glycine.

Identifier: GO:0006546
Synonyms: glycine breakdown; glycine catabolism; glycine degradation
Parent terms: is a glycine metabolic process; is a amino acid catabolic process; is a proteinogenic amino acid catabolic process
Child terms with annotated genes: glycine decarboxylation via glycine cleavage system (3)
Aspect: biological process
Evidence codes: IEA electronic annotation; NAS non-traceable author statement

Genes annotated directly (5):
- FDH1 (formate dehydrogenase (NAD+)): acts upstream of or within, NAS PMID:15218092
- GCV1 (glycine decarboxylase subunit T): acts upstream of or within, IEA
- MIS11 (trifunctional formate-tetrahydrofolate ligase/methenyltetrahydrofolate cyclohydrolase/methylenetetrahydrofolate dehydrogenase): acts upstream of or within, NAS PMID:15218092
- FDH3 (bifunctional alcohol dehydrogenase/S-(hydroxymethyl)glutathione dehydrogenase): acts upstream of or within, NAS PMID:15218092
- GCV2 (glycine decarboxylase subunit P): acts upstream of or within, NAS PMID:15218092; IEA

Further genes annotated to more specific terms (1):
GCV3
